Disease: brachydactyly type A2
Species: Rattus norvegicus
Database: Alliance of Genome Resources disease annotations
Description: A brachydactyly characterized by autosomal dominant inheritance of malformations of the middle phalanx of the index finger and anomalies of the second toe that has material basis in heterozygous mutation in the BMPR1B gene on chromosome 4q or in the GDF5 gene on chromosome 20q11 or heterozygous duplication in a regulatory element of BMP2 on chromosome 20p12.
Identifier: DOID:0110965
Synonyms: BDA2; brachymesophalangy 2; brachymesophalangy II; Mohr-Wriedt type brachydactyly
Parent terms: is a brachydactyly; is a autosomal dominant disease
Evidence codes: IEA electronic annotation

Associated genes (4):
- Bmp2 (bone morphogenetic protein 2): implicated via orthology, IEA based on BMP2 (Hsa)
- Bmpr1b (bone morphogenetic protein receptor type 1B): implicated via orthology, IEA based on BMPR1B (Hsa)
- Cdk7 (cyclin-dependent kinase 7): implicated via orthology, IEA based on KIN28 (Sce)
- Gdf5 (growth differentiation factor 5): implicated via orthology, IEA based on GDF5 (Hsa), Gdf5 (Mmu)
